regulation of signal transduction (GO:0009966)
Caenorhabditis elegans, WormEnrichr library GO Biological Process 2018

Set type: genes annotated to a Gene Ontology biological process

Genes (51):
- lin-52 (Protein lin-52)
- kin-15 (Receptor-like tyrosine-protein kinase kin-15;receptor protein-tyrosine kinase)
- scd-2 (ALK tyrosine kinase receptor homolog scd-2)
- sel-10 (F-box/WD repeat-containing protein sel-10)
- eat-16 (RGS domain-containing protein;Regulator of G-protein signaling 7)
- mtm-6 (Phosphatidylinositol-3,5-bisphosphate 3-phosphatase MTMR6;phosphatidylinositol-3,5-bisphosphate 3-phosphatase)
- F09G2.1 (Protein kinase domain-containing protein)
- old-1 (Tyrosine-protein kinase receptor old-1)
- svh-2 (Tyrosine-protein kinase receptor svh-2)
- cam-1 (Tyrosine-protein kinase receptor cam-1)
- W03A5.1 (Protein kinase domain-containing protein)
- sel-9 (Suppressor/enhancer of lin-12 protein 9)
- kin-30 (Protein kinase domain-containing protein)
- gpb-2 (Guanine nucleotide-binding protein subunit beta-2)
- let-23 (Receptor tyrosine-protein kinase let-23;receptor protein-tyrosine kinase)
- egl-10 (Regulator of G-protein signaling egl-10)
- B0252.1 (Protein kinase domain-containing protein)
- vab-1 (Ephrin receptor 1)
- R09D1.12 (Protein kinase domain-containing protein)
- ver-1 (Protein ver-1)
- kin-9 (Protein kinase domain-containing protein)
- vrk-1 (Serine/threonine-protein kinase VRK1)
- sel-11 (E3 ubiquitin-protein ligase hrd-1)
- daf-28 (uncharacterized protein)
- kin-16 (Receptor-like tyrosine-protein kinase kin-16)
- daf-10 (Intraflagellar transport protein 122 homolog)
- ver-3 (Tyrosine-protein kinase receptor ver-3)
- irk-1 (Inward rectifier potassium channel irk-1)
- F11E6.8 (Protein kinase domain-containing protein;Serine-threonine/tyrosine-protein kinase catalytic domain-containing protein)
- flor-1 (Protein kinase domain-containing protein)
- ver-4 (Tyrosine-protein kinase receptor ver-4)
- W04G5.10 (receptor protein-tyrosine kinase)
- R09D1.13 (Protein kinase domain-containing protein)
- lin-18 (Inactive tyrosine-protein kinase RYK)
- cacn-1 (Splicing factor Cactin)
- gei-4 (BZIP domain-containing protein)
- daf-2 (Insulin-like receptor subunit beta;Protein kinase domain-containing protein;receptor protein-tyrosine kinase)
- F59F5.3 (Protein kinase domain-containing protein)
- Y50D4B.6 (receptor protein-tyrosine kinase)
- osm-3 (Osmotic avoidance abnormal protein 3)
- nra-2 (Nicalin)
- old-2 (receptor protein-tyrosine kinase)
- egl-15 (Myoblast growth factor receptor egl-15;receptor protein-tyrosine kinase)
- jac-1 (Fibronectin type-III domain-containing protein;Juxtamembrane domain-associated catenin)
- daf-6 (SSD domain-containing protein)
- kin-23 (pseudo)
- kin-36 (Protein kinase domain-containing protein)
- lgl-1 (Lethal giant larvae homologue 2 domain-containing protein)
- octr-1 (G-protein coupled receptors family 1 profile domain-containing protein)
- pept-1 (Peptide transporter family 1)
- F09A5.2 (Putative tyrosine-protein kinase F09A5.2)
